inositol phosphorylceramide phospholipase activity
Arabidopsis thaliana, Gene Ontology annotations

Catalysis of the reaction: inositol phosphorylceramide + H2O = C26-phytoceramide + phosphorylinositol.

Identifier: GO:0052713
Parent terms: is a inositol phosphosphingolipid phospholipase activity
Aspect: molecular function
Evidence codes: IDA direct assay

Genes annotated directly (1):
- NPC4 (non-specific phospholipase C4): enables, IDA
